Organism: Danio rerio
Source: Alliance of Genome Resources disease annotations
Evidence codes: IEA electronic annotation

Associated genes (1):
- fgfr3 (fibroblast growth factor receptor 3): implicated via orthology, IEA based on FGFR3 (Hsa), Fgfr3 (Mmu)

Disease: hypochondroplasia
An osteochondrodysplasia that has material basis in mutation in the FGFR3 gene which affects ossification of cartilage and results in short limb dwarfism.
Identifier: DOID:0080041
Synonyms: HCH; hypochondrodysplasia
Parent terms: is a autosomal dominant disease; is a osteochondrodysplasia; is a Congenital Limb Deformities; is a Lordosis; is a Dwarfism
